Organism: Mus musculus
Source: Gene Ontology annotations (part 3 of 4)
Aspect: biological process
Evidence codes: EXP inferred from experiment; IBA biological aspect of ancestor; IC inferred by curator; IDA direct assay; IEA electronic annotation; IEP expression pattern; IGI genetic interaction; IMP mutant phenotype; IPI physical interaction; ISA sequence alignment; ISO sequence orthology; ISS sequence or structural similarity; NAS non-traceable author statement; TAS traceable author statement

Genes annotated directly, continued:
- Nfat5: acts upstream of or within, IDA PMID:11934689 | involved in, IBA; IEA; ISO
- Nfatc1: acts upstream of or within, IDA (has input Utrn) PMID:12808150; IDA PMID:17430895; IDA (has input Oscar) PMID:17442941; IDA (occurs in endothelial cell of lymphatic vessel; positively regulates transcription by RNA polymerase II; has input Pdpn) PMID:19233265; 1 more | involved in, IDA PMID:15304486; IDA (has input NCBI_Gene:1513) PMID:15304486; IBA; ISO; 1 more
- Nfatc2: acts upstream of or within, IDA (has input Egr3) PMID:10755616; IDA (has input Ghrh) PMID:15319455; IGI with Myod1 (occurs in myotube; positively regulates transcription by RNA polymerase II; has input Myh3; has input Myh8; has input Myh7) PMID:24301466; IGI with Myod1 (occurs in tibialis anterior; positively regulates transcription by RNA polymerase II; has input Myh8) PMID:24301466; 3 more | involved in, IGI with Ppp3ca (has input Hand2; occurs in heart; part of calcineurin-NFAT signaling cascade) PMID:24161931; IBA; IEA
- Nfatc2ip: acts upstream of or within, IDA (has input Egr3) PMID:10755616; IDA PMID:8943202 | involved in, IBA
- Nfatc3: acts upstream of or within, IDA (has input Egr3) PMID:10755616; IDA (has input Foxa1) PMID:16998587; IDA (has input Foxa2) PMID:16998587; IDA (has input Abca3) PMID:16998587; 8 more | involved in, IDA PMID:19538478; IMP PMID:20495147; IDA PMID:24970700; ISS; 3 more
- Nfatc4: acts upstream of or within, IDA PMID:16803872; IGI with UniProtKB:P01375 (has input Ptgs2) PMID:16803872; IMP (positively regulates transcription by RNA polymerase II; has input Tnf) PMID:17242187; IDA PMID:17430895; 4 more | involved in, IDA PMID:19538478; IBA; ISO; IEA
- Nfe2l1: acts upstream of or within, IMP PMID:24462598; IDA PMID:23144760 | involved in, IDA PMID:10037736
- Nfe2l2: acts upstream of or within, IMP PMID:24462598 | involved in, IDA PMID:10037736; IMP (has input Gclc; part of cellular response to glucose starvation; part of positive regulation of glutathione biosynthetic process; has input Nqo1; part of cellular response to glucose starvation) PMID:14978030; IDA (has input Nqo1) PMID:15574414; IDA PMID:17015834; 3 more
- Nfia: acts upstream of or within, IDA PMID:9056636 | involved in, IDA PMID:19706729; IEA; ISO
- Nfib: acts upstream of or within, IDA PMID:9056636 | involved in, IMP PMID:17904922; IDA PMID:21513708; IDA PMID:19706729; IEA; 1 more
- Nfic: acts upstream of or within, IDA PMID:9056636; ISO | involved in, IDA PMID:19706729; ISO
- Nfix: acts upstream of or within, IDA PMID:21800304; IDA PMID:9056636 | involved in, IDA PMID:9660824; ISO
- Nfkb1: acts upstream of or within, IMP (has input Bcl2a1d) PMID:15728238; IDA (has input Gata3) PMID:16081776; IDA (has input Il13) PMID:19666510; ISO PMID:19955433 | involved in, IMP (part of MAPK cascade; part of JNK cascade; part of cellular response to virus; has input Il23a) PMID:18802055; IDA PMID:24948478; IMP PMID:30224457; IBA; 2 more
- Nfkbiz: involved in, IMP PMID:23547114; IDA PMID:24948478; IDA (has input Il10) PMID:27129283
- Nfya: acts upstream of or within, IDA PMID:12659851 | involved in, IMP (has input Odf1) PMID:15601870; IDA PMID:20861184; IEA; ISO
- Nfyc: involved in, IDA PMID:15601870; IEA; ISO
- Ngf: acts upstream of or within, ISO PMID:19029245
- Nhlh2: involved in, IDA (has input Ndn) PMID:15470499; IDA PMID:18356286; IEA
- Nipbl: acts upstream of or within, IMP PMID:23920377
- Nkx2-1: acts upstream of or within, IDA PMID:11914369; IDA (has input Sftpc) PMID:14970209; IDA PMID:16033766; IGI with Srf (has input Sftpb) PMID:16510470; 25 more | involved in, ISO; IEA
- Nkx2-2 (NK2 homeobox 2): acts upstream of or within, IDA PMID:11526078; IDA (has input Plp1) PMID:11526078; IDA (has input Pdx1) PMID:14701942
- Nkx2-3: acts upstream of or within, IDA (has input Madcam1) PMID:10790368; IMP (positively regulates transcription by RNA polymerase II) PMID:10926756
- Nkx2-5: acts upstream of or within, IGI with Hand2 PMID:12392994; IGI with Foxh1 (has input Mef2c) PMID:15363409; IDA PMID:16380715; IDA PMID:16510504; 5 more | involved in, IMP (has input Cacna1g; occurs in heart; part of regulation of cardiac conduction; has input Cacna1h; occurs in heart) PMID:18689573; IDA PMID:19578358; IEA; ISO
- Nlrp3 (NLR family, pyrin domain containing 3): involved in, IDA PMID:26098997
- Nobox: acts upstream of or within, IMP (positively regulates transcription by RNA polymerase II; has input Pou5f1) PMID:17494914; IMP (positively regulates transcription by RNA polymerase II; has input Nlrp4c) PMID:17494914; IMP (positively regulates transcription by RNA polymerase II; has input Nlrp14) PMID:17494914; IMP (positively regulates transcription by RNA polymerase II; has input Sall4) PMID:17494914; 3 more | involved in, IDA (has input Pou5f1) PMID:16997917
- Nod2: acts upstream of or within, ISO | involved in, ISS; ISO
- Nodal: acts upstream of or within, IGI with Foxh1 (has input Mixl1) PMID:17568773; IGI with Cripto (has input Mixl1) PMID:17568773 | involved in, IDA (has input UniProtKB:Q9PWB0; part of nodal signaling pathway; has input UniProtKB:Q8QGA0; part of nodal signaling pathway) PMID:17507406; IEA; ISO
- Nog: acts upstream of or within, IDA PMID:9585504; IGI with Shh PMID:9585504
- Nos1: acts upstream of or within, IMP PMID:12834919
- Notch1: acts upstream of or within, IDA (has input Hes7) PMID:12783854; IDA (has input Lfng) PMID:15902259; IDA (has input Fjx1) PMID:16145673; IDA (positively regulates transcription by RNA polymerase II; has input Hes1) PMID:16618808; 2 more | involved in, IMP (has input Dll4; occurs in endocardium; has input Dll1; occurs in heart; has input UniProtKB:Q9WV93) PMID:14701881; IMP (has input UniProtKB:Q9WV93; has input Hey2; has input Vegfa; has input Cd44; has input Nrp1) PMID:15107403; IMP (has input UniProtKB:Q9WV93; has input Hey2) PMID:16025100; IMP (has input Mmp2) PMID:17303760; 7 more
- Notch3: acts upstream of or within, IMP PMID:23117660 | involved in, IEA
- Npas4: acts upstream of or within, IDA (has input Dbn1) PMID:14701734; IDA (has input Npas4) PMID:14701734 | involved in, IMP PMID:18815592; IMP PMID:22194569; IMP PMID:24855953; IEA; 1 more
- Npm1: involved in, IMP PMID:19160485; ISS; IBA; IEA; 1 more
- Npnt (nephronectin): involved in, IDA (part of smooth muscle cell differentiation) PMID:21335239
- Nr1h2: involved in, IDA PMID:16141411; IDA (has input Abca1; has input Srebf1) PMID:16825483; IBA; ISO; 1 more
- Nr1h3: involved in, IDA PMID:16141411; IDA PMID:16825483; IDA PMID:17107947; IDA (has input NCBI_Gene:25428) PMID:9013544; 4 more
- Nr1h4: acts upstream of or within, IDA (occurs in liver; positively regulates transcription by RNA polymerase II; has input Xcl1) PMID:24211198 | involved in, IMP PMID:21757002; IBA; ISO; IEA
- Nr1i2: involved in, NAS PMID:12909012; NAS PMID:23602807; IBA; IEA; 1 more
- Nr2e3 (nuclear receptor subfamily 2, group E, member 3): acts upstream of or within, IGI with Crx (has input Rho) PMID:15689355 | involved in, IBA; IEA; ISO
- Nr3c1: involved in, ISS; ISO; IEA
- Nr4a1: acts upstream of or within, IDA (has input Cyp17a1) PMID:15155786; IGI with Ncoa1 (positively regulates transcription by RNA polymerase II) PMID:15155786; IGI with Nr0b1 (positively regulates transcription by RNA polymerase II) PMID:15155786; IGI with Neurod1 PMID:15701640; 5 more | involved in, ISO
- Nr4a2: acts upstream of or within, IDA PMID:14671317; IDA PMID:15155786; IGI with Nr0b1 PMID:15155786; IMP (positively regulates transcription by RNA polymerase II; has input Gch1) PMID:16782508; 2 more | involved in, IDA PMID:10523643; IDA PMID:12122012; IDA PMID:19321449; ISO
- Nr4a3: acts upstream of or within, IDA PMID:15155786; IGI with Nr0b1 PMID:15155786; IDA (has input Ccnd1) PMID:19153266; IDA (has input Ccnd2) PMID:19153266; 2 more | involved in, IDA PMID:21868379; ISO; IEA
- Nr5a1: acts upstream of or within, IDA (has input Nr0b1) PMID:10446902; IDA (has input Amh) PMID:12732652; IDA (has input Vnn1) PMID:15590666; IDA (has input Cyp26b1) PMID:21757499; 1 more | involved in, IGI with Nr5a2 (has input Rbp4) PMID:19389484; IEA; ISO
- Nr5a2 (nuclear receptor subfamily 5, group A, member 2): acts upstream of or within, IMP (has input Pou5f1) PMID:15831456; IDA PMID:22977234 | involved in, IDA (has input Slc10a2) PMID:12456679; IGI with Nr5a1 (has input Rbp4) PMID:19389484; IMP PMID:20937355; ISO
- Nr6a1: involved in, IDA (has input Prm2) PMID:9099702
- Nrl: acts upstream of or within, IMP PMID:15163632; IDA (has input Opn1mw) PMID:15689355; IDA (has input Rho) PMID:15689355; IDA (has input Opn1sw) PMID:15689355; 3 more | involved in, ISS; IEA; ISO
- Ntf3: acts upstream of or within, IDA (has input Etv1) PMID:12741988
- Nucks1: involved in, IDA (has input Insr; part of positive regulation of insulin receptor signaling pathway) PMID:24931609
- Nucleolin: acts upstream of or within, IGI with Tunar, Ptbp1, Hnrnpk (has input Nanog) PMID:24530304; IGI with Tunar, Ptbp1, Hnrnpk (has input Fgf4) PMID:24530304; IGI with Tunar, Ptbp1, Hnrnpk (has input Sox2) PMID:24530304
- Nufip1: involved in, IEA; ISO; ISS PMID:10556305
- Ogt: involved in, IDA (occurs in hepatocyte) PMID:21471514; IEA; ISO
- Onecut1: acts upstream of or within, IDA (has input Itgb3) PMID:17261592 | involved in, ISO; IEA
- Onecut2: acts upstream of or within, IDA (has input Neurog3) PMID:17400205 | involved in, IEA; ISO
- Onecut3: involved in, IDA (has input Onecut1) PMID:11944891; IEA
- Osr1 (odd-skipped related transcription factor 1): involved in, IDA PMID:17547533; IGI with Osr2 PMID:21262216
- Osr2: involved in, IDA PMID:17547533; IGI with Osr1 PMID:21262216 | acts upstream of or within, IDA PMID:15670784
- Otx2: acts upstream of or within, IGI with Dmbx1 PMID:15890343; IDA PMID:16539743 | involved in, ISO
- Park7: acts upstream of, IMP (has input Nqo1; has input Gclm) PMID:17015834; IMP (has input Icam1) PMID:21097510; ISO | involved in, ISO
- Pax1 (paired box 1): acts upstream of or within, IGI with Nkx3-2 (has input Nkx2-5) PMID:15024065 | involved in, IDA PMID:12490554
- Pax2: acts upstream of or within, IDA (has input Robo3) PMID:12200151 | involved in, IDA (has input Gdnf) PMID:11731455; ISS; ISO
- Pax3: acts upstream of or within, IDA (has input Mitf) PMID:15729346; IDA PMID:16300735; ISO PMID:11863357
- Pax5: acts upstream of or within, IGI with Maz (has input Rag2) PMID:15094381; IGI with Lef1 (has input Rag2) PMID:15094381; IGI with Myb (has input Rag2) PMID:15094381 | involved in, IDA (has input Rag2) PMID:12244173
- Pax6 (paired box 6): acts upstream of or within, IDA PMID:15905411; IDA (has input Sox2) PMID:18287938; IGI with Lhx2 (has input Six6) PMID:19146846; IDA PMID:19749747; 2 more | involved in, IDA (has input NCBI_Gene:4286) PMID:12756174; IDA PMID:16407227; IMP PMID:20592023; IMP PMID:30186101; 2 more
- Pax7: acts upstream of or within, IMP (positively regulates transcription by RNA polymerase II; has input Id3) PMID:22862948
- Pax8: acts upstream of or within, ISO PMID:9214635 | involved in, ISO; IEA
- Pax9: acts upstream of or within, IGI with Nkx3-2 (has input Nkx2-5) PMID:15024065 | involved in, IDA (has input Tk1) PMID:14607846
- Paxbp1 (PAX3 and PAX7 binding protein 1): acts upstream of or within, IMP (positively regulates transcription by RNA polymerase II; has input Id3) PMID:22862948 | involved in, IBA
- Pbx1: acts upstream of or within, IDA PMID:15944191; IDA PMID:18787068 | involved in, IDA (has input NCBI_Gene:6658) PMID:19799567; IDA PMID:32190943; IBA
- Pbx2: acts upstream of or within, IDA (has input Shh) PMID:16672333 | involved in, IBA; IEA; ISO
- Pbx3: involved in, IDA PMID:15466398; IBA
- Pcbp1: acts upstream of or within, IDA PMID:15836633 | involved in, IBA
- Pcbp2: acts upstream of or within, IDA PMID:24026233 | involved in, IBA
- Pck1: acts upstream of or within, IDA (part of response to acidic pH) PMID:19458124
- Pdx1: acts upstream of or within, IDA (has input Pdx1) PMID:14701942; IDA (has input Gip) PMID:15486225 | involved in, IDA (has input NCBI_Gene:6658) PMID:19799567; ISO; IEA
- Peg3: acts upstream of or within, IGI with UniProtKB:P07585 (occurs in blood vessel endothelial cell; has input Becn1; has input Map1lc3a) PMID:23798385
- Per1: involved in, IMP PMID:24610784
- Phip: acts upstream of or within, ISO PMID:17636024
- Phox2b: involved in, IDA (has input UniProtKB:Q05754) PMID:10395798; IEA; ISO
- Pias1: acts upstream of, ISO
- Pias2: acts upstream of or within, IDA PMID:11104669
- Pik3r1: acts upstream of or within, IMP (positively regulates transcription by RNA polymerase II; has input Tnf) PMID:17242187 | involved in, IDA PMID:20348926; IEA; ISO
- Pik3r2: involved in, IDA PMID:20348926
- Pink1: involved in, IMP (has input Hif1a) PMID:24553947
- Pitx1: acts upstream of or within, IGI with Lhx3 PMID:10431247; IGI with Rlim PMID:10431247; IGI with Ldb2 PMID:10431247; IDA (has input Cga) PMID:9192866; 4 more | involved in, IDA (has input Pomc) PMID:8675014
- Pitx2: acts upstream of or within, IDA (has input Plod2) PMID:11157981; IDA PMID:18458156 | involved in, ISO; IEA
- Pitx3: involved in, IDA (has input Th) PMID:11299318; IMP (has input Th) PMID:11299318
- Pkm: involved in, ISO; ISS
- Pknox1: acts upstream of or within, IDA (has input Hoxb1) PMID:10381567 | involved in, IBA
- Plac8: acts upstream of or within, IDA (positively regulates transcription by RNA polymerase II; has input Cebpb) PMID:21982742; IGI with Cebpb (positively regulates transcription by RNA polymerase II; has input Cebpb) PMID:21982742 | involved in, IBA
- Plagl1: acts upstream of or within, ISO | involved in, ISO
- Plagl2: acts upstream of or within, IDA PMID:11832486 | involved in, IEA
- Pou1f1: acts upstream of or within, IGI with Lhx3 PMID:10431247; IGI with Rlim PMID:10431247; IDA PMID:11447259; IGI with Tbx19 PMID:11447259; 2 more | involved in, ISO; IEA
- Pou2f1: acts upstream of or within, IDA (positively regulates transcription by RNA polymerase II; has input Gnrh1) PMID:16002402; IGI with Sox2 (has input Pax6) PMID:17140559; IDA PMID:14729276 | involved in, ISO
- Pou2f2 (POU domain, class 2, transcription factor 2): involved in, IDA PMID:11937630; IDA PMID:23045607
- Pou2f3: acts upstream of or within, IDA PMID:7682011 | involved in, IEA; ISO
- Pou3f1: acts upstream of or within, ISO PMID:9632656
- Pou3f2: acts upstream of or within, IGI with Ascl1 (has input Dll1) PMID:17141158 | involved in, IDA PMID:15465489; IDA PMID:18403418
- Pou3f3: acts upstream of or within, IGI with Ascl1 (has input Dll1) PMID:17141158 | involved in, ISO
- Pou4f1: acts upstream of or within, IMP PMID:19877281 | involved in, IDA (has input Bcl2; has input Ina) PMID:10329733; IMP (has input Ntrk1) PMID:12810599; IMP PMID:17239249; IDA PMID:18368538; 5 more
- Pou4f2: acts upstream of or within, IDA (has input Pou4f1) PMID:18434421; IGI with Isl1 (has input Pou4f1) PMID:18434421 | involved in, IDA (has input Bax) PMID:17145718; IDA PMID:18368538; IMP PMID:24643061; IDA (has input Slc2a4; occurs in adipose tissue; part of cellular response to insulin stimulus; part of positive regulation of D-glucose import across plasma membrane; has input Slc2a4) PMID:26670484; 4 more
- Pou4f3: involved in, IMP PMID:7935408; IEA; ISO
- Pou5f1 (POU domain, class 5, transcription factor 1): acts upstream of or within, IGI with Sox15 (has input Fbxo15) PMID:15863505; IGI with Sox15 (has input Fgf4) PMID:15863505; IGI with Sox2 (has input Fbxo15) PMID:15863505; IGI with Sox2 (has input Fgf4) PMID:15863505; 9 more | involved in, IDA (has input Utf1) PMID:12615074; IMP PMID:23376973; IDA PMID:27984042; IMP PMID:29153991
- Ppara (peroxisome proliferator activated receptor alpha): acts upstream of or within, IDA (occurs in heart; has input Acox1) PMID:16571721; IDA (occurs in heart; has input Plin2) PMID:16571721; IDA (occurs in liver; has input Acox1) PMID:16571721; IDA (occurs in liver; has input Plin5) PMID:16571721; 11 more | involved in, IMP (has input Mfsd2a; part of cellular response to starvation; occurs in liver) PMID:23209793; IBA; IEA; ISO
- Pparg: acts upstream of, ISO | acts upstream of or within, IDA PMID:12037571; IDA PMID:16099986; IGI with Ebf2 (occurs in brown adipocyte; has input Prdm16) PMID:23499423; IGI with Rxra (occurs in brown adipocyte; has input Prdm16) PMID:23499423; 3 more | involved in, IDA PMID:16127449; IDA PMID:16239304; IBA; ISO; 1 more
- Ppargc1a: acts upstream of or within, IGI with Rora PMID:15199055; IGI with Ep300 PMID:15199055; IGI with Ppara PMID:20385772 | involved in, IMP PMID:21106753; IBA; ISO; IEA
- Ppp2r5b: acts upstream of or within, ISO PMID:19029245
- Ppp2r5d: acts upstream of or within, ISO PMID:19029245
- Ppp3ca: acts upstream of or within, IDA (has input Utrn) PMID:12808150; IGI with Nfatc3 (has input Igf1) PMID:17229811 | involved in, IGI with Nfatc2 (has input Hand2; occurs in heart) PMID:24161931; ISO
- Prdm15 (PR domain containing 15): involved in, IDA PMID:28740264
- Prdm4: involved in, IMP (has input Bmp4; has input Klf5; has input Gata6; has input Tbx3; has input Esrrb) PMID:23918801
- Prdm9: acts upstream of or within, IDA PMID:16292313; IMP PMID:16292313
- Prl2c2: acts upstream of or within, IDA (positively regulates transcription by RNA polymerase II) PMID:2469001
- Prop1: acts upstream of or within, IDA PMID:16678101; IGI with Ctnnb1 (has input Pou1f1) PMID:16678101
- Prox1: acts upstream of or within, IDA (positively regulates transcription by RNA polymerase II; has input Fgfr3) PMID:16291864 | involved in, IEA; ISO
- Prpf6: acts upstream of or within, ISO PMID:16414017
- Prrx1: acts upstream of or within, IDA PMID:23447615 | involved in, IEA; ISO
- Prrx2: involved in, IMP PMID:12713735
- Psip1: involved in, ISO; ISS
- Ptbp1: acts upstream of or within, IGI with Tunar, Nucleolin, Hnrnpk (has input Nanog) PMID:24530304; IGI with Tunar, Nucleolin, Hnrnpk (has input Fgf4) PMID:24530304; IGI with Tunar, Nucleolin, Hnrnpk (has input Sox2) PMID:24530304
- Ptf1a: acts upstream of or within, IDA (has input Nphs1) PMID:19887377; IDA (has input Kirrel2) PMID:19887377; IMP (positively regulates transcription by RNA polymerase II; has input Nphs1) PMID:19887377; IMP (positively regulates transcription by RNA polymerase II; has input Kirrel2) PMID:19887377; 1 more
- Pth: acts upstream of or within, IDA (positively regulates transcription by RNA polymerase II; has input Nr4a2) PMID:15910753; IDA (positively regulates transcription by RNA polymerase II; has input Spp1) PMID:15910753; ISO PMID:19723499
- Purb: involved in, IMP PMID:31918924
- Pus1: acts upstream of or within, IDA PMID:15327771
- Pygo1: acts upstream of or within, IGI with Bcl9 PMID:15574752; IGI with Wnt1 PMID:15574752
- Rad54l2: acts upstream of or within, IDA PMID:12058073
- Raf1: acts upstream of or within, IMP PMID:21817126
- Rara: acts upstream of or within, IGI with Hif1a (has input Epo) PMID:15766748; IGI with Arnt (has input Epo) PMID:15766748; IDA (has input Csn3) PMID:23613978; IGI with Rxra (has input Pou5f1) PMID:7823919; 2 more | involved in, IBA; IEA; ISS; ISO
- Rarb: acts upstream of or within, IGI with Hif1a (has input Epo) PMID:15766748; IGI with Arnt (has input Epo) PMID:15766748; IGI with Rxra (has input Pou5f1) PMID:7823919; IGI with Rxrb (has input Pou5f1) PMID:7823919; 2 more | involved in, IBA; IEA
- Rarg: acts upstream of or within, IDA PMID:15327771; IDA PMID:15734736; IGI with Hif1a (has input Epo) PMID:15766748; IGI with Arnt (has input Epo) PMID:15766748; 1 more | involved in, IC PMID:18439490; IBA; IEA
- Rb1: acts upstream of or within, IDA PMID:15701640; IGI with Neurod1 PMID:15701640; IGI with Nr4a1 PMID:15701640; IMP PMID:15701640; 2 more
- Rbm14: involved in, ISS; IEA
- Rbmxl1: involved in, IDA PMID:17188681; IMP PMID:19403048; ISO
- Rbpj: involved in, IDA PMID:12730124; IMP (has input Dll4; occurs in endocardium; has input Dll1; occurs in heart; has input Notch1) PMID:14701881; IMP PMID:15466160; IDA PMID:16287852; 9 more
- Rbpjl: involved in, IDA PMID:9111338
- Rela (Rela proto-oncogene, NFKB subunit): involved in, IDA (has input Bace1; part of positive regulation of amyloid-beta formation) PMID:21329555; IDA PMID:8289784; ISS; IBA; 2 more
- Reno1 (regulator of early neurogenesis 1): acts upstream of or within, IDA PMID:32969152; IMP PMID:32969152
- Rfx2: involved in, IMP PMID:14743396
- Rfx3: involved in, IMP PMID:20413507
- Rfx4: acts upstream of or within, IDA (has input Cx3cl1) PMID:18218630; IDA (has input Cx3cl1) PMID:16893423 | involved in, IEA; ISO
- Rfxank: acts upstream of or within, IDA PMID:16236793 | involved in, IBA; IEA; ISO
- Rit2: involved in, IGI with Pou4f1 (has input Egr1) PMID:12934100
- Rnf220: acts upstream of or within, IGI with Zc4h2 PMID:32094113; ISO PMID:32094113 | involved in, IEA
- Rnf4: acts upstream of or within, IDA PMID:10849425 | involved in, ISS; IBA; ISO; IEA
- Rora: acts upstream of or within, IDA PMID:15199055; IGI with Ep300 PMID:15199055; IGI with Ppargc1a PMID:15199055; ISO; 1 more
- Rorb: involved in, IDA (has input Opn1sw) PMID:16574740; IDA PMID:23652001
- Runx1: acts upstream of or within, IDA PMID:19090621 | involved in, ISS; ISO; IEA
- Runx2: acts upstream of or within, IDA PMID:12434156; IDA PMID:15030764; IDA PMID:15107406; IDA PMID:15150273; 12 more | involved in, IMP (part of BMP signaling pathway) PMID:20843790; IDA (has input Bglap) PMID:9182762; IEA; ISO
- Runx3: acts upstream of or within, ISO PMID:17555522
- Rxra (retinoid X receptor alpha): acts upstream of, ISO | acts upstream of or within, IDA PMID:15340084; IGI with Hif1a (has input Epo) PMID:15766748; IGI with Zfpm2 (has input Epo) PMID:15766748; IGI with Arnt (has input Epo) PMID:15766748; 13 more | involved in, IDA PMID:1312497; IDA PMID:17107947; NAS PMID:23602807; IDA PMID:8910441; 3 more
- Rxrb: acts upstream of or within, IGI with Rara (has input Pou5f1) PMID:7823919; IGI with Rarb (has input Pou5f1) PMID:7823919 | involved in, IBA; IEA; ISS; ISO
- Rxrg: acts upstream of or within, IGI with Rara (has input Pou5f1) PMID:7823919; IGI with Rarb (has input Pou5f1) PMID:7823919; IDA (part of cellular response to chemical stimulus; has input 9-cis-retinoic acid) PMID:8391126 | involved in, IBA
- S100a10: involved in, IDA PMID:23415230
- Safb: involved in, IMP PMID:19403048
- Sall1: acts upstream of or within, IDA (has input Kif26b) PMID:20439720; IMP (positively regulates transcription by RNA polymerase II; has input Kif26b) PMID:20439720 | involved in, IEA; ISO
- Sall4: acts upstream of or within, IDA PMID:16380715; IGI with Tbx5 PMID:16380715
- Satb2: acts upstream of or within, IDA (has input Spp1) PMID:16751105; IGI with Atf4 (has input Bglap) PMID:16751105; IGI with Atf4 (has input Spp1) PMID:16751105; IGI with Runx2 (has input Bglap) PMID:16751105; 1 more | involved in, IEA; ISO
- Sbno2: acts upstream of or within, IMP PMID:23980096 | involved in, IBA
- Scx: acts upstream of or within, IGI with Tcf3 PMID:17430895 | involved in, IDA PMID:19362560; IDA PMID:20059955; IDA PMID:7743923; ISO
- Senp2: acts upstream of or within, IGI with Cbx4 (has input Hoxa2) PMID:20417598; IMP (has input Hoxa2) PMID:20417598
- Serpinf2: involved in, IMP PMID:17958745; IEA; ISO
- Sertad1: acts upstream of or within, IGI with Smad1 PMID:24211589
- Setd3: acts upstream of or within, IDA PMID:21832073; IGI with Myod1 (has input Myog) PMID:21832073
- Sf3b1: involved in, NAS PMID:26044184
- Sfrp2: involved in, IDA PMID:20723538
- Sgsm1 (small G protein signaling modulator 1): acts upstream of or within, IDA (has input Nr4a2) PMID:18784308
- Shh: acts upstream of, IMP (part of smoothened signaling pathway) PMID:11517919 | acts upstream of or within, IGI with Msx1 (has input Ptch1) PMID:10340755; IMP (has input Ptch1) PMID:10340755; IMP (has input Gli1) PMID:10340755; IDA (has input Foxf1) PMID:11493558; 15 more | involved in, IDA (occurs in tooth bud; has input Sostdc1; occurs in tooth bud; has input Hhip; occurs in tooth bud) PMID:21447550
- Shox2: acts upstream of or within, IDA PMID:17481601
- Sirt1: involved in, IDA PMID:15220471; IDA (has input Acta2; has input Tagln; has input Srf; has input Mef2c; has input Myocd) PMID:25526086; ISS; IEA; 1 more
- Sirt2: involved in, IMP PMID:17521387
- Six1: acts upstream of or within, IDA (has input Slc12a2) PMID:15955062; IGI with Eya1 (has input Fgf8) PMID:21364285; IGI with Eya1 (has input Neurog1) PMID:22513373; IGI with Eya1 (has input Neurod1) PMID:22513373 | involved in, IEA; ISO
- Six2: acts upstream of or within, IDA (has input Six2) PMID:15327782; IDA (has input Gdnf) PMID:15327782
- Six3: acts upstream of or within, IDA (has input Pax6) PMID:17066077; IDA (has input Sox2) PMID:17066077 | involved in, IDA (has input Pax6) PMID:17066077
- Six4: acts upstream of or within, IDA (has input Slc12a2) PMID:15955062
- Six5: involved in, IDA PMID:20696153
- Ski: acts upstream of or within, IDA PMID:17352741; IGI with Six1 (has input Myog) PMID:19008232; IGI with Eya3 (has input Myog) PMID:19008232; IDA PMID:7659522
- Slc11a1: acts upstream of or within, IMP PMID:17620357
- Slc30a9: acts upstream of or within, IDA PMID:15988012
- Slc38a3: acts upstream of or within, IDA (part of response to acidic pH) PMID:19458124
- Slc40a1: acts upstream of or within, IGI with Hamp (positively regulates transcription by RNA polymerase II; has input Il7; has input Il7r) PMID:20530874
- Smad1: acts upstream of or within, IDA (has input Ifi204) PMID:15557274; IDA (has input Tbx3) PMID:16556916; IDA (positively regulates transcription by RNA polymerase II) PMID:18997172; IDA (has input Ifi204) PMID:19251704; 1 more | involved in, IGI with Smad5 (part of BMP signaling pathway) PMID:20843790; IMP PMID:34995814; IEA; ISO
- Smad2 (SMAD family member 2): acts upstream of or within, IGI with Smad3 (has input MGI:MGI:3616404) PMID:17159989; IGI with Hipk2 (has input MGI:MGI:3616404) PMID:17159989; IGI with Smad4 (has input MGI:MGI:3616404) PMID:17159989; IGI with Tgfb3 (has input MGI:MGI:3616404) PMID:17159989; 4 more | involved in, IBA; ISO; IEA
- Smad3: acts upstream of or within, IDA PMID:12943993; IDA PMID:15150273; IGI with Men1 PMID:15150273; IDA PMID:16619037; 8 more | involved in, IMP (part of MAPK cascade; part of JNK cascade; part of cellular response to virus; has input Il23a) PMID:18802055; IDA (happens during positive regulation of T cell receptor signaling pathway; occurs in T cell; has input Lgals9; occurs in naive thymus-derived CD4-positive, alpha-beta T cell; has input Lgals9) PMID:25065622; IBA; ISO; 1 more
- Smad4: acts upstream of or within, IDA (has input Tbx3) PMID:16556916; IGI with Smad2 (has input MGI:MGI:3616404) PMID:17159989; IGI with Smad3 (has input MGI:MGI:3616404) PMID:17159989; IGI with Hipk2 (has input MGI:MGI:3616404) PMID:17159989; 9 more | involved in, IMP (has input Hamp; occurs in liver; has input Hamp; part of interleukin-6-mediated signaling pathway; has input Hamp) PMID:16330325; IMP (occurs in liver; has input Smad7; occurs in liver; has input Hamp; occurs in liver) PMID:18539898; IDA PMID:19366691; IDA (has input Id2) PMID:21330551; 2 more
- Smad5: acts upstream of or within, IDA (has input Ifi204) PMID:15557274 | involved in, IGI with Smad1 (part of BMP signaling pathway) PMID:20843790
- Smarca4: acts upstream of or within, IMP (has input Hbb-b1) PMID:16287714; IMP (has input Hbb-b2) PMID:16287714; IGI with Myocd (positively regulates transcription by RNA polymerase II; has input Myh11) PMID:19342595; IGI with Myocd (positively regulates transcription by RNA polymerase II; has input Cnn1) PMID:19342595; 3 more | involved in, IDA PMID:22162999; IBA; IEA; ISO
- Smarca5: involved in, NAS PMID:26044184; IBA
- Smarcc1: acts upstream of or within, IGI with Srebf1 PMID:17074803
- Smo: acts upstream of, IMP (part of smoothened signaling pathway) PMID:11517919 | acts upstream of or within, IMP (has input Igfbp6) PMID:15906375; IMP (has input Fgf10) PMID:19304890; IMP (has input Foxf1) PMID:19304890; IMP (has input Foxf2) PMID:19304890; 4 more
- Smyd3 (SET and MYND domain containing 3): acts upstream of or within, IMP PMID:23752591
- Snw1: acts upstream of or within, ISO | involved in, ISS; ISO
- Sohlh1: involved in, IDA PMID:22328502
- Sohlh2: involved in, IDA (has input Kit) PMID:22328502
- Sox1: involved in, IDA PMID:9512512; IBA
- Sox10: acts upstream of or within, IGI with Mitf (has input Dct) PMID:15729346; IMP (positively regulates transcription by RNA polymerase II) PMID:16857183; IGI with Nfatc4 (has input Mpz) PMID:19179536; IGI with Nfatc4 (has input Egr2) PMID:19179536; 2 more
- Sox11: acts upstream of or within, ISO PMID:9632656 | involved in, IDA PMID:18403418; IDA PMID:18505825; IBA; ISO; 1 more
- Sox12: involved in, IDA PMID:18403418; IDA PMID:18505825; IDA PMID:30190287; IBA
- Sox15: acts upstream of or within, IGI with Pou5f1 (has input Fbxo15) PMID:15863505; IGI with Pou5f1 (has input Fgf4) PMID:15863505; IDA PMID:16759287; IGI with Hand1 PMID:16759287 | involved in, IMP PMID:17363903; IBA
- Sox17: acts upstream of or within, IDA PMID:8636240 | involved in, IMP (part of heart development) PMID:17360443; IBA; IEA; ISO
- Sox2: acts upstream of or within, IGI with Pou5f1 (has input Fbxo15) PMID:15863505; IGI with Pou5f1 (has input Fgf4) PMID:15863505; IMP (has input Pou5f1) PMID:15988017; IMP (has input Sox2) PMID:15988017; 10 more | involved in, IDA PMID:26691508; IBA; ISO; IEA
- Sox21: involved in, IDA (has input Oprm1) PMID:12446692; IBA
- Sox30: involved in, IDA PMID:29848638; IMP PMID:29866902

GO term: positive regulation of transcription by RNA polymerase II
Any process that activates or increases the frequency, rate or extent of transcription from an RNA polymerase II promoter.
Identifier: GO:0045944
Synonyms: activation of transcription from RNA polymerase II promoter; positive regulation of transcription from Pol II promoter; positive regulation of transcription from RNA polymerase II promoter; stimulation of transcription from RNA polymerase II promoter; up regulation of transcription from RNA polymerase II promoter; up-regulation of transcription from RNA polymerase II promoter
Parent terms: is a regulation of transcription by RNA polymerase II; is a positive regulation of DNA-templated transcription
Regulates: positively regulates transcription by RNA polymerase II
Child terms with annotated genes: carbon catabolite activation of transcription from RNA polymerase II promoter (1); positive regulation of transcription of Notch receptor target (6); positive regulation of transcription elongation by RNA polymerase II (58); positive regulation of transcription initiation by RNA polymerase II (69); positive regulation of snRNA transcription by RNA polymerase II (3)
